# Yaba monkey tumor virus 149R

Organism: Homo sapiens
Source: Enrichr library Virus-Host PPI P-HIPSTer 2020
Set type: human proteins that interact, or are predicted to interact, with a virus or viral protein
Resource: http://phipster.org/

Genes (32):
APP, ARHGEF4, BAG3, BRCA1, CUL4A, EP300, EZR, F10, FN1, GRB2, HMSD, KLK7, MSN, NPM1, PRSS3P2, RAD23B, SERPINA11, SERPINA12, SERPINA2, SERPINA9, SERPINB1, SERPINB3, SERPINB4, SERPINB8, SERPINB9,
SERPINC1, SERPIND1, SERPINE2, SERPINI1, SRC, STAT1, STAT3
